Gene set: Human betaherpesvirus 7 membrane glycoprotein UL119 (gene: U85)
Species: Homo sapiens
Database: Enrichr library Virus-Host PPI P-HIPSTer 2020
Set type: human proteins that interact, or are predicted to interact, with a virus or viral protein
Resource: http://phipster.org/

Genes (425):
A1BG, A8MT79, ADAMTSL1, ADGRA3, ADRB2, ALPK2, ALPK3, AMY1A, AMY2A, AMY2B, APC, APP, ARF6, ARHGEF11, ARHGEF4, ARRB2, ATM, ATP1B1, ATXN3, AXL, AZGP1, B2M, BAG3, BCAM, BCAN,
BRCA1, BTN1A1, BTN2A2, BTN3A1, BTN3A2, BTNL10P, BTNL9, BTRC, CADM2, CADM3, CADM4, CALR, CCL8, CD19, CD1C, CD2, CD200, CD200R1, CD200R1L, CD226, CD244, CD274, CD300A, CD300C, CD300E,
CD300LD, CD300LG, CD4, CD48, CD7, CD79A, CD79B, CD80, CD83, CD8A, CD8B, CDC42, CDK2, CEACAM16, CEACAM18, CEACAM19, CEACAM20, CEACAM21, CEACAM4, CEACAM6, CEACAM7, CEACAM8, CHL1, CLMP, CNTFR,
CNTN2, CNTN3, CNTN5, CNTN6, COL12A1, COL6A6, CRLF2, CRTAM, CSNK2A1, CTLA4, CUL3, CXADR, DAAM1, DCC, DIAPH1, DOC2B, DSCAM, DSCAML1, DTX3, EGFR, ELAVL1, EP300, EPHA4, EPHA6, EPHA7,
EPOR, EPS15, ERBB2, ERBB3, ERBB4, ESAM, ESR1, EVL, EZR, F3, FASLG, FCAMR, FCGR2A, FCGR2C, FCMR, FCRLA, FCRLB, FGF10, FGF11, FGF13, FGF2, FGF21, FGF22, FGF4, FGF5,
FGF7, FGF8, FGFR1, FGFR2, FGFR4, FGFRL1, FLNA, FLNB, FLNC, FLT1, FLT4, FMNL1, FN1, FNDC3B, FSCN2, GNB1, GPA33, GRB2, HAPLN1, HAPLN2, HAPLN4, HAVCR1, HEPACAM, HGFAC, HGS,
HHLA2, HLA-A, HLA-B, HLA-C, HLA-DMA, HLA-DOB, HLA-DQA1, HLA-DQB1, HLA-DQB2, HLA-DRA, HLA-DRB1, HLA-DRB3, HLA-DRB4, HLA-G, HLA-H, HMCN1, HMCN2, HRAS, HSP90AB1, HSPG2, ICAM1, ICAM2, ICOS, ICOSLG, IGDCC3,
IGF1R, IGFBP7, IGFN1, IGSF1, IGSF11, IGSF21, IGSF3, IGSF5, IGSF6, IGSF8, IGSF9, IL18BP, IL1R2, IL1RAPL1, IL1RAPL2, IL20RB, IL40, IL6ST, ILDR1, INSRR, ISG15, ITGA4, ITGB1, ITGB4, IZUMO1,
JAM2, JAM3, KALRN, KAZALD1, KDR, KIR2DL1, KIR2DL2, KIR2DL3, KIR2DL5A, KIR2DL5B, KIR2DS1, KIR2DS2, KIR2DS3, KIR2DS5, KIR3DL1, KIR3DL2, KIR3DP1, KIR3DS1, KIR3DX1, KIT, KLK5, L1CAM, LAIR2, LILRA2, LILRB1,
LILRB2, LILRB4, LILRB5, LMO2, LRRC24, LRRC4, LRRN1, LSAMP, LY6G6F, LY9, LYZ, LYZL1, LYZL2, LYZL4, MAP3K1, MET, MEX3C, MICA, MID2, MILR1, MOG, MPZ, MPZL1, MPZL2, MPZL3,
MSN, MUSK, MXRA8, MYBPC2, MYBPC3, MYBPHL, MYH9, MYLK, MYOM3, MYOT, NCR1, NCR2, NCR3LG1, NECTIN1, NECTIN3, NECTIN4, NEDD8, NEGR1, NEO1, NFASC, NPM1, NPTN, NRCAM, NRG1, NRG2,
NTRK1, OPCML, PALLD, PAN2, PAPLN, PDCD1LG2, PDE4D, PDGFRL, PECAM1, PFAS, PGF, PILRB, PKD1, PLCB4, PRNP, PRTG, PSG11, PSG2, PSG4, PSG5, PSG7, PSG8, PSMD4, PTCRA, PTPRB,
PTPRD, PTPRF, PTPRQ, PTPRT, PTPRU, PXDN, PXDNL, Q6P2N6, RAB25, RAB30, RAB31, RAB33A, RAB34, RAB5A, RAB6C, RAB9B, RAD23B, RAP1A, RAP1B, RAPH1, ROBO3, ROR2, ROS1, RPS27A, SCN1B,
SCN2B, SCN3B, SCN4B, SDK2, SEMA3D, SFN, SIGLEC1, SIGLEC11, SIGLEC15, SIGLEC6, SIGLEC8, SIGLEC9, SIGLECL1, SIRPA, SIRPB1, SIRPB2, SIRPD, SIRPG, SLAMF6, SLAMF7, SLAMF8, SLAMF9, SMAD3, SMN1, SNED1,
SPACA3, SPACA5, SPEG, SQSTM1, SRC, SRPK2, STAT1, STAT3, STMN4, SUMO1, SUMO2, TAPBPL, TARM1, TARS1, TERF1, TERF2, TGM1, THY1, TIGIT, TIMD4, TMIGD1, TNC, TNN, TNXA, TNXB,
TP53, TRA, TRB, TRBC1, TRBC2, TRBV12-3, TRDC, TREM2, TREML2, TREML4, TRGC1, TRGC2, TRGV3, TRIM21, TRIM28, TTN, TYRO3, UBB, UBC, UBD, UIMC1, ULBP1, ULBP2, UNC5A, UNC5C,
VARS1, VCAM1, VCP, VCPIP1, VEGFA, VEGFB, VSIG1, VSIG10, VSIG2, VSIG4, VSIG8, VSTM1, VSTM2B, VSTM2L, VSTM4, VSTM5, VTCN1, VWF, WASF1, YWHAB, YWHAE, YWHAG, YWHAH, YWHAQ, YWHAZ
